GO term: regulation of postsynaptic neurotransmitter receptor internalization
Species: Drosophila melanogaster
Database: Gene Ontology annotations
Description: Any process that modulates the frequency, rate or extent of endocytosis of neurotransmitter receptor at the postsynapse.
Identifier: GO:0099149
Synonyms: regulation of postsynaptic neurotransmitter receptor endocytosis
Parent terms: is a regulation of receptor internalization; is a regulation of biological quality
Regulates: regulates postsynaptic neurotransmitter receptor internalization
Aspect: biological process
Evidence codes: IBA biological aspect of ancestor

Genes annotated directly (1):
- siz (schizo): involved in, IBA
